# ISX (intestine specific homeobox)

Organism: Homo sapiens
Source: ChEA3 tissue library, lung
Content: genes co-expressed with the factor in samples of this tissue

Co-expressed genes (300):
MEP1A, APOB, CHGA, CDHR5, PHGR1, IHH, PCK1, SLC26A3, CYP2W1, RP11-656G20.1, VIL1, CDH17, CLRN3, MYO7B, IGF2, MYO1A, CLCA1, CREB3L3, PRAP1, HEPH, SLC39A5, NR1I2, CYP2B6, UNC93A, MUC17,
QRSL1P1, BNIP5, GUCY2C, CDX1, HIC2, HSPD1P10, POTEF, MTTP, TAC1, RFX6, CDX2, VWA5B1, A1CF, SOWAHA, SYN3, HMGCS2, HOXD10, MYO3A, AL022344.2, MYOM3, SULT1C3, TCP10L2, URAD, TULP4, CCSER1,
FRAS1, EPS8L3, FAR2P1, UNC13C, NANOGP8, C2orf72, TMEM45B, AC006427.2, RP11-321E2.2, POTEE, LCOR, HNF4G, RP11-643A5.1, GIPC2, POM121L4P, CYP2C19, COBLL1, IYD, RPS3AP23, FAR2P4, RP11-629F19.1, PRSS1, SHH, ITM2C, POTEI,
SYTL5, SYT10, CEACAM5, NKX6-3, IL22RA1, IGDCC3, UGT2B11, ZNF663P, RP11-351E7.2, PRSS3P2, MBD5, PLEKHH1, FOXP4, FZD5, AFDN, GPA33, SULT1D1P, CENPVL1, RP11-141O19.1, USP17L2, RP5-1059H15.1, RPS15AP34, RP11-200A13.1, RP11-613M5.1, PNCK,
CYP19A1, MTHFD1P1, RP11-511I11.2, DEFB119, TACR3, POM121L10P, RP11-56P9.5, LIN28A, MUC2, RP3-366N23.4, ADAMTS19, SACK1B, CIR1P2, RP11-468N14.6, TOPORSLP, GATM, THRB, FTLP18, SPATA16, OR4A6P, SPANXN1, RP11-89C3.2, VN1R35P, APOA1, IGLVIV-59,
OR9N1P, SIGLEC28P, CA1, EMX1, CTD-2611O12.6, FARP2, RPL22P22, PRSS2, APOA4, CTD-2007F2.1, CBLIF, TCP10L3, RP11-432M8.5, ZSWIM5P2, TLN2, DUX4L31, PGBD4P2, RP11-15H7.2, CFC1, DLGAP1, RP11-263I1.1, TRIM71, POF1B, GABRR3, LCN9,
PLAGL2, MUC13, CLDN6, RPL23AP80, VWC2L, SDHCP2, BUD31P1, CAPN6, KRT126P, RP11-169E6.3, RP11-139G7.1, ABCF2P2, RAB28P3, TPM3P9, DLEU7, XRCC6P5, TOPAZ1, GSTA6P, CTD-2119L1.1, OR9A1P, GOT2P1, PIGZ, CECR2, ZNF813, DEFB108C,
LL0XNC01-73E8.1, ARID3A, RAG1, MGAM2, OR2Y1, FSHB, SLC6A19, PRR14L, GRIP1, ADGRG6, PWWP3B, GPR101, AC011513.3, LARGE1, SLC30A8, RP11-715F10.6, OR13C8, TNNT3, OTOP3, TPTEP1, AOC1, DPY19L2P1, SETMAR, TRAPPC3L, ADGRA1,
RP11-536C10.2, LYPD6, TECTA, SORL1, ADAMTS16, NF1P3, FBXL4, CA13, INO80D, ASCL4, IGFBP2, CHD7, BDP1P, AC092646.1, ZNF761, AC005102.1, CENPIP1, PLEKHG6, FSCB, C12orf76, CADM2, AFP, N4BP2, ACSBG1, DCHS2,
RP1-21O18.3, PLA2R1, MDFI, ACER2, RP11-294C11.3, SERPINA4, AVL9, CLEC2L, GREB1L, HNF4A, PRSS3P5, COL26A1, GVINP2, CTC-559E9.12, WHAMMP2, CEACAM18, RAC1P8, EDA, TP53TG3D, SPATA31D2P, TMEM196, ACVR2B, CENPVL3, MTND5P30, SLC44A5,
TMEM97P2, ATOH1, TEX9, TSHZ2, ANKRD18DP, EPCAM, DOCK11P1, DUX4L33, RP11-468N14.7, TM4SF5, CER1, CXADRP2, TMCO5A, GPR33, DUX4L16, MTND5P23, OR10J5, ABAT, AKAP9, ITPRID1, OR10T1P, UGT2B26P, PBLD, RPS6P22, ONECUT1,
LARP4P, ZNF971P, UGT8, SLC30A10, GABRG1, CTB-49A3.1, CNGB3, RP13-52K8.1, SPATA31D5P, NAPG, RPL23AP76, SLC38A11, ERBB3, OR51I2, IFNL4P1, USP17L24, USP17L25, USP17L26, FTH1P25, OSBP2, DNASE1, MTHFD2L, PRORY, CTNNA3, SCRN3
